# fructose 6-phosphate aldolase activity

Organism: Caenorhabditis elegans
Source: Gene Ontology annotations
Aspect: molecular function
Evidence codes: IEA electronic annotation

Catalysis of the reaction: D-fructose-6-phosphate = dihydroxyacetone + D-glyceraldehyde-3-phosphate.

Genes annotated directly (1):
- F31D4.2 (Sugar phosphate phosphatase): enables, IEA

Identifier: GO:0097023
Parent terms: is a aldehyde-lyase activity
